Organism: Mus musculus
Source: Mouse Genome Informatics, Mammalian Phenotype annotations of single-gene genotypes

Genes whose perturbation gives this phenotype (1):
- Hoxa1 (homeobox A1): Hoxa1<tm1Mrc>/Hoxa1<tm1Mrc> PMID:1346922

Phenotype: small superior glossopharyngeal ganglion
reduced size of the upper ganglion of the glossopharyngeal nerve located at the jugular foramen
Identifier: MP:0001098
Synonyms: decreased superior glossopharyngeal ganglia size; decreased superior glossopharyngeal ganglion size; small intracranial ganglion; small superior glossopharyngeal ganglia; small superior glossopharyngeal ganglion of the glossopharyngeal (IX) nerve
Parent terms: is a abnormal superior glossopharyngeal ganglion morphology
